# HP_NONSPHEROCYTIC_HEMOLYTIC_ANEMIA

Organism: Homo sapiens
Source: MSigDB 2026.2.Hs, Human Phenotype Ontology

Nonspherocytic hemolytic anemia

Members (11):
PIEZO1, GPI, KCNN4, G6PD, HBA2, HBB, HBA1, CASK, HK1, SLC4A1, ALDOA

Exact source: HP:0001930
